KERA (Homo sapiens): relations recorded in MSigDB transcription factor motif sets

KERA has its expression controlled by FOXO4; LEF1; SOX5; SRY; TAL1; TCF3; TCF4; YY1; ZBTB18.